APP-related cerebral amyloid angiopathy
Rattus norvegicus, Rat Genome Database disease ontology annotations

A cerebral amyloid angiopathy that has material basis in an autosomal dominant mutation of APP on chromosome 21q21.3.

Identifier: DOID:0070028
Synonyms: Cerebral Amyloid Angiopathy, App-Related; Cerebral Hemorrhage with Amyloidosis, Hereditary, Dutch Type; cerebroarterial amyloidosis, APP-related; HCHWAD; hereditary amyloidosis with cerebral hemorrhage, Dutch variant
Parent terms: is a autosomal dominant disease; is a Cerebral Hemorrhage; is a Familial Amyloidosis; is a cerebral amyloid angiopathy
Evidence codes: ISO sequence orthology

Genes annotated directly (2):
- App (amyloid beta precursor protein): ISO from OMIM; ISO from CTD PMID:10821838; ISO from ClinVar PMID:10821838
- Cfhr1 (complement factor H-related 1): ISO from ClinVar PMID:25741868
